STP1 (Saccharomyces cerevisiae): relations recorded in curated interaction databases

STP1 interacts with CCR4 (BioGRID) [PMID 29158339]; CCT6 (IntAct) [PMID 19536198]; CDC37 (IntAct/BioGRID) [PMID 16554755]; HAP2 (IntAct) [PMID 21179020]; NAF1 (IntAct) [PMID 14690591]; NUP188 (IntAct) [PMID 16554755]; SKP1 (IntAct) [PMID 19882662]; SSA1 (IntAct) [PMID 19536198]; SSA2 (IntAct) [PMID 19536198]; TOM1 (IntAct/BioGRID) [PMID 16554755].